Organism: Bos taurus
Source: Gene Ontology annotations
Aspect: cellular component
Evidence codes: IBA biological aspect of ancestor; IEA electronic annotation

Genes annotated directly (4):
- P4HB (prolyl 4-hydroxylase subunit beta): part of, IEA
- P4HA1 (prolyl 4-hydroxylase subunit alpha 1): part of, IBA
- P4HA2 (prolyl 4-hydroxylase subunit alpha 2): part of, IBA
- P4HA3 (prolyl 4-hydroxylase subunit alpha 3): part of, IBA

GO term: procollagen-proline 4-dioxygenase complex
A protein complex that catalyzes the formation of procollagen trans-4-hydroxy-L-proline and succinate from procollagen L-proline and 2-oxoglutarate, requiring Fe2+ and ascorbate. Contains two alpha subunits that contribute to most parts of the catalytic sites, and two beta subunits that are identical to protein-disulfide isomerase.
Identifier: GO:0016222
Parent terms: is a endoplasmic reticulum protein-containing complex; is a oxidoreductase complex
